# AGC family kinases

Organism: Homo sapiens
Source: HGNC gene groups

References: PMID:20027184, PMID:28591657.

AKT kinase family (AKT) (3):
AKT1, AKT2, AKT3

Serum/glucocorticoid regulated kinase family (SGK) (3):
- SGK1 (serum/glucocorticoid regulated kinase 1)
- SGK2 (serum/glucocorticoid regulated kinase 2)
- SGK3 (serum/glucocorticoid regulated kinase family member 3)

Microtubule associated serine/threonine kinase family (MAST) (5):
- MAST1 (microtubule associated serine/threonine kinase 1)
- MAST2 (microtubule associated serine/threonine kinase 2)
- MAST3 (microtubule associated serine/threonine kinase 3)
- MAST4 (microtubule associated serine/threonine kinase family member 4)
- MASTL (microtubule associated serine/threonine kinase like)

G protein-coupled receptor kinase family (GRK) (7):
- GRK4 (G protein-coupled receptor kinase 4)
- GRK2 (G protein-coupled receptor kinase 2)
- GRK3 (G protein-coupled receptor kinase 3)
- GRK1 (G protein-coupled receptor kinase 1)
- GRK7 (G protein-coupled receptor kinase 7)
- GRK6 (G protein-coupled receptor kinase 6)
- GRK5 (G protein-coupled receptor kinase 5)

STK38/LATS kinase family (4):
- LATS1 (large tumor suppressor kinase 1)
- LATS2 (large tumor suppressor kinase 2)
- STK38 (serine/threonine kinase 38)
- STK38L (serine/threonine kinase 38 like)

DMPK kinase family (7):
CDC42BPA, CDC42BPB, CDC42BPG, CIT, DMPK, ROCK1, ROCK2

Protein kinase N family (PKN) (3):
PKN3, PKN1, PKN2

Serine/threonine kinase 32 family (STK32) (3):
STK32B, STK32A, STK32C

Protein kinase A family (PRKAC) (5):
PRKACA, PRKACB, PRKACG, PRKX, PRKY

Protein kinase G family (PRKG) (2):
- PRKG1 (protein kinase cGMP-dependent 1)
- PRKG2 (protein kinase cGMP-dependent 2)

Protein kinase C family (PRKC) (9):
- PRKCA (protein kinase C alpha)
- PRKCB (protein kinase C beta)
- PRKCD (protein kinase C delta)
- PRKCE (protein kinase C epsilon)
- PRKCG (protein kinase C gamma)
- PRKCH (protein kinase C eta)
- PRKCI (protein kinase C iota)
- PRKCQ (protein kinase C theta)
- PRKCZ (protein kinase C zeta)

Ribosomal protein S6 kinase family (RPS6K) (11):
- RPS6KA1 (ribosomal protein S6 kinase A1)
- RPS6KA2 (ribosomal protein S6 kinase A2)
- RPS6KA3 (ribosomal protein S6 kinase A3)
- RPS6KA4 (ribosomal protein S6 kinase A4)
- RPS6KA5 (ribosomal protein S6 kinase A5)
- RPS6KA6 (ribosomal protein S6 kinase A6)
- RPS6KB1 (ribosomal protein S6 kinase B1)
- RPS6KB2 (ribosomal protein S6 kinase B2)
- RPS6KC1 (ribosomal protein S6 kinase C1)
- RPS6KL1 (ribosomal protein S6 kinase like 1)
- RSKR (ribosomal protein S6 kinase related)

3-phosphoinositide dependent protein kinase 1 family (PDPK1) (1):
- PDPK1 (3-phosphoinositide dependent protein kinase 1)

Identifier: HGNC group 1625
Child terms with annotated genes: AKT kinase family (AKT) (3); Serum/glucocorticoid regulated kinase family (SGK) (3); Microtubule associated serine/threonine kinase family (MAST) (5); G protein-coupled receptor kinase family (GRK) (7); STK38/LATS kinase family (4); DMPK kinase family (7); Protein kinase N family (PKN) (3); Serine/threonine kinase 32 family (STK32) (3); Protein kinase A family (PRKAC) (5); Protein kinase G family (PRKG) (2); Protein kinase C family (PRKC) (9); Ribosomal protein S6 kinase family (RPS6K) (11); 3-phosphoinositide dependent protein kinase 1 family (PDPK1) (1)
